protein unfolding
Candida albicans SC5314, Gene Ontology annotations

The process of assisting in the disassembly of non-covalent linkages in a protein or protein aggregate, often where the proteins are in a non-functional or denatured state.

Identifier: GO:0043335
Parent terms: is a cellular process
Aspect: biological process
Evidence codes: IBA biological aspect of ancestor

Genes annotated directly: involved in, IBA (4):
- HSP104 (chaperone ATPase)
- HSP78 (chaperone ATPase)
- PEX1 (AAA family ATPase peroxin 1)
- PEX6 (AAA family ATPase peroxin 6)
